Set: Mitochondrial encephalopathy
Species: Homo sapiens
Database: Enrichr library DisGeNET
Set type: genes associated with a disease
Resource: https://www.disgenet.org

Genes (17):
AIFM1, ATP5F1A, BCAP31, BCS1L, FARS2, FBXL4, GFM1, HSD17B6, LYRM7, MT-ND3, NDUFS1, NDUFS4, NUBPL, PINK1, SURF1, TXNRD1, WARS2
